Gene list: MP_ABNORMAL_LACTATION
Species: Mus musculus
Database: MSigDB 2026.2.Mm, Mammalian Phenotype Ontology
Description: atypical production of milk from the mammary gland
Exact source: MP:0001882

Members (64):
- Afap1 (actin filament associated protein 1)
- Agap2 (ArfGAP with GTPase domain, ankyrin repeat and PH domain 2)
- Areg (amphiregulin)
- B4galt1 (UDP-Gal:betaGlcNAc beta 1,4- galactosyltransferase, polypeptide 1)
- Bsx (brain specific homeobox)
- Btn1a1 (butyrophilin, subfamily 1, member A1)
- Cav1 (caveolin 1, caveolae protein)
- Ccnd1 (cyclin D1)
- Cebpb (CCAAT/enhancer binding protein beta)
- Chuk (conserved helix-loop-helix ubiquitous kinase)
- Csf1 (colony stimulating factor 1 (macrophage))
- Csn1s1 (casein alpha s1)
- Csn3 (casein kappa)
- Ddr1 (discoidin domain receptor family, member 1)
- Dgat1 (diacylglycerol O-acyltransferase 1)
- Egfr (epidermal growth factor receptor)
- Elf5 (E74-like factor 5)
- Erbb3 (erb-b2 receptor tyrosine kinase 3)
- Foxb1 (forkhead box B1)
- G0s2 (G0/G1 switch gene 2)
- Gal (galanin and GMAP prepropeptide)
- Ghrhr (growth hormone releasing hormone receptor)
- Gja1 (gap junction protein, alpha 1)
- Gpat4 (glycerol-3-phosphate acyltransferase 4)
- Gusb (glucuronidase, beta)
- Hoxc6 (homeobox C6)
- Hr (Hr, lysine demethylase and nuclear receptor corepressor)
- Id2 (inhibitor of DNA binding 2)
- Inhbb (inhibin beta-B)
- Kalrn (kalirin, RhoGEF kinase)
- Lepr (leptin receptor)
- Mfge8 (milk fat globule EGF and factor V/VIII domain containing)
- Mir31 (microRNA 31)
- Mrtfa (myocardin related transcription factor A)
- Neat1 (nuclear paraspeckle assembly transcript 1 (non-protein coding))
- Neurl1a (neuralized E3 ubiquitin protein ligase 1A)
- Nme1 (NME/NM23 nucleoside diphosphate kinase 1)
- Nos2 (nitric oxide synthase 2, inducible)
- Oas2 (2'-5' oligoadenylate synthetase 2)
- Oxt (oxytocin)
- Oxtr (oxytocin receptor)
- Pgr (progesterone receptor)
- Plg (plasminogen)
- Plgrkt (plasminogen receptor, C-terminal lysine transmembrane protein)
- Prlr (prolactin receptor)
- Ptprf (protein tyrosine phosphatase receptor type F)
- Pxmp2 (peroxisomal membrane protein 2)
- Rb1 (RB transcriptional corepressor 1)
- Rxfp1 (relaxin/insulin-like family peptide receptor 1)
- Sirt1 (sirtuin 1)
- Skil (SKI-like proto-oncogene)
- Slc30a2 (solute carrier family 30 (zinc transporter), member 2)
- Slc30a4 (solute carrier family 30 (zinc transporter), member 4)
- Slc6a3 (solute carrier family 6 (neurotransmitter transporter, dopamine), member 3)
- Sprn (shadow of prion protein)
- Stat5a (signal transducer and activator of transcription 5A)
- Stat5b (signal transducer and activator of transcription 5B)
- Thrsp (thyroid hormone responsive)
- Timp3 (tissue inhibitor of metalloproteinase 3)
- Tnfrsf11a (tumor necrosis factor receptor superfamily, member 11a, NFKB activator)
- Tnfsf11 (tumor necrosis factor (ligand) superfamily, member 11)
- Vgf (VGF nerve growth factor inducible)
- Xdh (xanthine dehydrogenase)
- Xiap (X-linked inhibitor of apoptosis)
